Disease: myoclonic dystonia
Species: Xenopus tropicalis
Database: Alliance of Genome Resources disease annotations
Description: A dystonia that is characterized by myoclonic jerks affecting mostly proximal muscles and dystonia, usually torticollis or writer's cramp, that typically responds to alcohol and has onset in the first or second decade of life.
Identifier: DOID:0090033
Synonyms: alcohol-responsive dystonia; hereditary essential myoclonus; myoclonus-dystonia; myoclonus-dystonia syndrome
Parent terms: is a dystonia
Child terms with annotated genes: myoclonic dystonia 34 (1); myoclonic dystonia 11 (1); myoclonic dystonia 26 (1)
Evidence codes: IEA electronic annotation

Associated genes (3):
- kctd2 (potassium channel tetramerization domain containing 2): implicated via orthology, IEA based on inc (Dme)
- kctd17 (potassium channel tetramerization domain containing 17): implicated via orthology, IEA based on inc (Dme)
- kctd5 (potassium channel tetramerization domain containing 5): implicated via orthology, IEA based on inc (Dme)

Further genes annotated to more specific terms (2):
sgce, kcnn2
